# PMC8600047-Table4.XLSX-miRNA Up cancer-Subcategory

Organism: Homo sapiens
Source: Enrichr library Rummagene signatures
Set type: gene sets mined from supplementary tables of open-access papers
Resource: https://rummagene.com/

Labelled up (357):
ATM, TRAPPC14, AP3S2, CAMTA1, NUP98, POGZ, MYLIP, PDZD11, MYBBP1A, EEIG1, USP10, ARPIN, CUL5, SKIL, MYO1D, HIF1A, BMPR2, RBM5, RPA2, TMEM9B, ANKH, SLC30A7, ATP8B2, SLC16A9, TSC22D3,
GAK, DNM1L, SENP1, UQCRC1, RGS2, PDLIM7, TPRG1L, YBX3, EIF4A2, NPM1, SCD, RSRP1, CHURC1, MAP3K14, RBBP7, RPL8, TENT5C, FAT2, WNK1, SLC25A28, GABBR1, SESN3, USP6, PPAN-P2RY11, MRS2,
WDR89, JPT1, ACBD5, XYLT2, TMEM267, NDUFB10, ATG2B, ZNF726, BMP2, GATA3, PIK3R3, TRIT1, HDAC2, TRIP12, STK4, MINK1, SANBR, DNAJC27, RPS10, RPL21, TRIM32, TENT4B, EPHA4, RCCD1, CAMK2N2,
CCNB1, HOXA5, PTPN4, PEAK1, YTHDC1, RHEB, PPP2R2A, FBXO28, ANKRD12, EIF3I, TNFRSF12A, PPP1R12B, TNRC18, ZNF718, WDR37, ZNF423, TXNDC15, ADGRL2, ZNF708, FAM3A, ZNF728, ITGB1, SLK, ETFA, PAIP1,
WDR26, H2AC4, SMAD4, NFATC2IP, ZFYVE26, PHLPP1, OPTN, MRPL32, ARCN1, RPS5, SAMD1, NOC2L, REV1, ZNF284, ASNS, DYNC1LI2, RLIM, KAT2A, CCT6A, FAS, SUCO, SIN3B, ACSL4, CRTC3, ZC3H18,
DNMT1, CNOT4, PCLAF, EIF4EBP2, NR3C1, BTAF1, AGFG2, EEF1A1P5, VCPKMT, TSR1, KHDRBS1, SLAIN1, LPAR2, GRAMD1A, PLEKHM1, ABCA3, ANKRD13C, GID4, TMEM123, FHIP2A, IGHMBP2, GAPDH, VTI1A, PAFAH1B1, WDR53,
ZNF490, FYCO1, ARHGEF7, WRAP53, TOPORS, RNF216, GIT2, OTUD4, MUC17, TRAF4, IKZF1, UBE2C, ZNF221, SLC4A7, BCL2, ERAP1, TBC1D17, ARL1, AGMAT, FBXO10, RASA1, PCNX4, POLI, ZNF595, TANC1,
F3, FBXO48, RACK1, KMT5B, HBP1, TGFBR2, EZR, BRWD1, NBR1, MEF2A, CDK16, RORA, BRPF1, BTBD7, AKTIP, PKNOX1, PPAN, EGLN3, LZIC, NFE2L2, SON, ACER2, ZBTB9, PKMYT1, MFN1,
CROT, PTGER4, RBM10, UXS1, USP8, ETV1, ZNF716, RRN3, CIT, MORF4L1, SMAD3, CNOT7, PSMD2, EPAS1, WDR1, CLIC1, MKRN4P, RPS15A, TP53, TXNIP, H2AZ2, CCSER2, FAF2, NIPSNAP2, RAPGEF4,
KIF1A, MKRN1, FRMD6, PBXIP1, ZNF732, FCHO2, MDC1, EARS2, GNAS, HSPA1B, ATAD2, SERINC1, CRIM1, RPL17, CTR9, CEP170, BTF3, ITGA5, TCF4, ZNF174, SOX4, GPAM, ZMYND8, CA13, MEN1,
PWP2, HNRNPM, PON2, MAP3K3, ANKIB1, BCS1L, ADSS2, CLOCK, DCAF8, DAPK3, BLTP2, PTPRO, GINS1, RBL2, EIF2B2, PTGFRN, H2AC8, HEXIM1, GPR183, CIZ1, IRAK1, MT-ND4, VPS26A, TRIM37, ATG16L1,
PRRG1, ZFAND5, RFXANK, RLF, IQSEC1, GNPTAB, SLC25A3, GBP2, POFUT3, DNTTIP2, USP16, CCL1, PPP6R2, KLHL20, TUBB4B, RASSF3, ZNF507, AP3D1, ZNF90, USP32, EEF1A1, ATXN7, COX7B, MXI1, RPS15,
ZFHX4, ELAC2, PDRG1, HERC1, STK17B, ZFYVE21, GBP3, RAB5B, AGO1, FKBPL, NOTCH2, CMTR2, LPGAT1, FOXO1, CTDSPL, TRIM8, ZNF280B, NTN4, GBP1, PCBP2, EGR2, ATP6V0E1, SELENBP1, TUT1, DDAH1,
ARID4B, BNIP2, KIAA0232, PTEN, MAPRE3, USP28, PTGES3, NUGGC, CHAF1A, USP3, GOT2, RPS8, RPL31, PFKP, IER3, PPP6C, DDX5, SMAD6, TNPO2, SLC38A2, MRPS21, CHL1, UBP1, CUX1, ZNF117,
TKT, RAB18, PIWIL2, SSX2IP, RRN3P2, MYCBP2, TCEA2

Study: PMC8600047
